Trafficking of GluR2-containing AMPA receptors
Homo sapiens, Harmonizome dataset Reactome Pathways 2024

Link: https://reactome.org/PathwayBrowser/#/R-HSA-416993
Set type: pathway
Association: protein-pathway associations from curated pathways
Measurement: association by literature curation

Genes (17):
- AP2A1 (adaptor related protein complex 2 subunit alpha 1)
- AP2A2 (adaptor related protein complex 2 subunit alpha 2)
- AP2B1 (adaptor related protein complex 2 subunit beta 1)
- AP2M1 (adaptor related protein complex 2 subunit mu 1)
- AP2S1 (adaptor related protein complex 2 subunit sigma 1)
- GRIA1 (glutamate ionotropic receptor AMPA type subunit 1)
- GRIA2 (glutamate ionotropic receptor AMPA type subunit 2)
- GRIA3 (glutamate ionotropic receptor AMPA type subunit 3)
- GRIA4 (glutamate ionotropic receptor AMPA type subunit 4)
- GRIP1 (glutamate receptor interacting protein 1)
- GRIP2 (glutamate receptor interacting protein 2)
- NSF (N-ethylmaleimide sensitive factor, vesicle fusing ATPase)
- PICK1 (protein interacting with PRKCA 1)
- PRKCA (protein kinase C alpha)
- PRKCB (protein kinase C beta)
- PRKCG (protein kinase C gamma)
- TSPAN7 (tetraspanin 7)
